# DDX5

Organism: Homo sapiens
Source: Harmonizome dataset MSigDB Cancer Gene Co-expression Modules
Set type: co-expressed gene
Association: gene-gene associations by co-expression of genes across collections of microarray samples
Measurement: gene expression by microarray or RNA-seq

DEAD (Asp-Glu-Ala-Asp) box helicase 5. DEAD box proteins, characterized by the conserved motif Asp-Glu-Ala-Asp (DEAD), are putative RNA helicases. They are implicated in a number of cellular processes involving alteration of RNA secondary structure, such as translation initiation, nuclear and mitochondrial splicing, and ribosome and spliceosome assembly. Based on their distribution patterns, some members of this family are believed to be involved in embryogenesis, spermatogenesis, and cellular growth and division. This gene encodes a DEAD box protein, which is a RNA-dependent ATPase, and also a proliferation-associated nuclear antigen, specifically reacting with the simian virus 40 tumor antigen. This gene consists of 13 exons, and alternatively spliced transcripts containing several intron sequences have been detected, but no isoforms encoded by these transcripts have been identified. [provided by RefSeq, Jul 2008] (NCBI Entrez Gene Database, 1655)

Genes (126):
- ACTR2 (actin related protein 2)
- ADCY7 (adenylate cyclase 7)
- ADPGK (ADP dependent glucokinase)
- AFF1 (ALF transcription elongation factor 1)
- ARHGAP4 (Rho GTPase activating protein 4)
- ARHGAP45 (Rho GTPase activating protein 45)
- ARHGEF7 (Rho guanine nucleotide exchange factor 7)
- ATG12 (autophagy related 12)
- ATP5PB (ATP synthase peripheral stalk-membrane subunit b)
- BCLAF1 (BCL2 associated transcription factor 1)
- BIRC2 (baculoviral IAP repeat containing 2)
- BNIP2 (BCL2 interacting protein 2)
- BPTF (bromodomain PHD finger transcription factor)
- CAPRIN1 (cell cycle associated protein 1)
- CBFB (core-binding factor subunit beta)
- CCNL1 (cyclin L1)
- CDV3 (CDV3 homolog)
- CHD1 (chromodomain helicase DNA binding protein 1)
- COL16A1 (collagen type XVI alpha 1 chain)
- COPB1 (coat protein complex I subunit beta 1)
- CRBN (cereblon)
- CSNK1G2 (casein kinase 1 gamma 2)
- DDX18 (DEAD-box helicase 18)
- DDX39A (DExD-box helicase 39A)
- DDX3X (DEAD-box helicase 3 X-linked)
- DDX5 (DEAD-box helicase 5)
- DHX9 (DExH-box helicase 9)
- DNTTIP2 (deoxynucleotidyltransferase terminal interacting protein 2)
- DYRK1A (dual specificity tyrosine phosphorylation regulated kinase 1A)
- EIF4G2 (eukaryotic translation initiation factor 4 gamma 2)
- EIF4H (eukaryotic translation initiation factor 4H)
- ESD (esterase D)
- FUS (FUS DNA/RNA binding protein)
- H3-3B (H3.3 histone B)
- HECA (HECA ribonucleoprotein granule regulator)
- HMGN1 (high mobility group nucleosome binding domain 1)
- HNRNPA1 (heterogeneous nuclear ribonucleoprotein A1)
- HNRNPA2B1 (heterogeneous nuclear ribonucleoprotein A2/B1)
- HNRNPD (heterogeneous nuclear ribonucleoprotein D)
- HNRNPDL (heterogeneous nuclear ribonucleoprotein D like)
- HNRNPH1 (heterogeneous nuclear ribonucleoprotein H1)
- HNRNPL (heterogeneous nuclear ribonucleoprotein L)
- HNRNPM (heterogeneous nuclear ribonucleoprotein M)
- HNRNPU (heterogeneous nuclear ribonucleoprotein U)
- HTATSF1 (HIV-1 Tat specific factor 1)
- IK (IK cytokine)
- IKBKB (inhibitor of nuclear factor kappa B kinase subunit beta)
- ITGA4 (integrin subunit alpha 4)
- KDM5A (lysine demethylase 5A)
- KHDRBS1 (KH RNA binding domain containing, signal transduction associated 1)
- MAPRE1 (microtubule associated protein RP/EB family member 1)
- MAZ (MYC associated zinc finger protein)
- MBD1 (methyl-CpG binding domain protein 1)
- MBD4 (methyl-CpG binding domain 4, DNA glycosylase)
- MBNL1 (muscleblind like splicing regulator 1)
- MSL1 (MSL complex subunit 1)
- MSN (moesin)
- NACA (nascent polypeptide associated complex subunit alpha)
- NAP1L1 (nucleosome assembly protein 1 like 1)
- NIPBL (NIPBL cohesin loading factor)
- NONO (non-POU domain containing octamer binding)
- NUCLEOLIN (nucleolin multifunctional protein)
- NUP153 (nucleoporin 153)
- NXF1 (nuclear RNA export factor 1)
- PAPOLA (poly(A) polymerase alpha)
- PCBP1 (poly(rC) binding protein 1)
- PHF11 (PHD finger protein 11)
- PNN (pinin, desmosome associated protein)
- PSMD6 (proteasome 26S subunit, non-ATPase 6)
- PTGES3 (prostaglandin E synthase 3)
- PTPRC (protein tyrosine phosphatase receptor type C)
- RABGGTB (Rab geranylgeranyltransferase subunit beta)
- RAD21 (RAD21 cohesin complex component)
- RAF1 (Raf-1 proto-oncogene, serine/threonine kinase)
- RB1CC1 (RB1 inducible coiled-coil 1)
- RBM22 (RNA binding motif protein 22)
- RBM3 (RNA binding motif protein 3)
- RBM39 (RNA binding motif protein 39)
- RBM5 (RNA binding motif protein 5)
- RPL34 (ribosomal protein L34)
- RSRC2 (arginine and serine rich coiled-coil 2)
- RSRP1 (arginine and serine rich protein 1)
- SCAF11 (SR-related CTD associated factor 11)
- SCAF8 (SR-related CTD associated factor 8)
- SET (SET nuclear proto-oncogene)
- SETD2 (SET domain containing 2, histone lysine methyltransferase)
- SF1 (splicing factor 1)
- SF3B1 (splicing factor 3b subunit 1)
- SLC25A3 (solute carrier family 25 member 3)
- SMARCC1 (SWI/SNF related BAF chromatin remodeling complex subunit C1)
- SNX6 (sorting nexin 6)
- SPG7 (SPG7 matrix AAA peptidase subunit, paraplegin)
- SRP14 (signal recognition particle 14)
- SRSF2 (serine and arginine rich splicing factor 2)
- SRSF4 (serine and arginine rich splicing factor 4)
- SRSF5 (serine and arginine rich splicing factor 5)
- SRSF6 (serine and arginine rich splicing factor 6)
- SSR1 (signal sequence receptor subunit 1)
- STK38 (serine/threonine kinase 38)
- STX16 (syntaxin 16)
- SUMO2 (small ubiquitin like modifier 2)
- TAF1C (TATA-box binding protein associated factor, RNA polymerase I subunit C)
- TAF9 (TATA-box binding protein associated factor 9)
- TCEA1 (transcription elongation factor A1)
- TCP1 (t-complex 1)
- TIMM17A (translocase of inner mitochondrial membrane 17A)
- TRA2B (transformer 2 beta homolog)
- TRAPPC8 (trafficking protein particle complex subunit 8)
- TRIM22 (tripartite motif containing 22)
- TTC31 (tetratricopeptide repeat domain 31)
- TYK2 (tyrosine kinase 2)
- UBP1 (upstream binding protein 1)
- UBXN4 (UBX domain protein 4)
- UFM1 (ubiquitin fold modifier 1)
- USP14 (ubiquitin specific peptidase 14)
- USP7 (ubiquitin specific peptidase 7)
- VPS13C (vacuolar protein sorting 13 homolog C)
- VPS16 (VPS16 core subunit of CORVET and HOPS complexes)
- WASHC2C (WASH complex subunit 2C)
- YPEL5 (yippee like 5)
- YTHDC1 (YTH N6-methyladenosine RNA binding protein C1)
- YWHAQ (tyrosine 3-monooxygenase/tryptophan 5-monooxygenase activation protein theta)
- YWHAZ (tyrosine 3-monooxygenase/tryptophan 5-monooxygenase activation protein zeta)
- ZNF394 (zinc finger protein 394)
- ZNHIT3 (zinc finger HIT-type containing 3)
- ZXDC (ZXD family zinc finger C)

Link: http://www.broadinstitute.org/gsea/msigdb/cards/GCM_DDX5
